# autosomal recessive intellectual developmental disorder 72

Organism: Xenopus laevis
Source: Alliance of Genome Resources disease annotations
Evidence codes: IEA electronic annotation

An autosomal recessive intellectual developmental disorder that has material basis in homozygous mutation in the METTL5 gene on chromosome 2q31.

Associated genes (1):
- mettl5.L (methyltransferase 5, N6-adenosine L homeolog): implicated via orthology, IEA based on METTL5 (Hsa)

Identifier: DOID:0080765
Synonyms: autosomal recessive mental retardation 72; MRT72
Parent terms: is a autosomal recessive intellectual developmental disorder
